GO term: sphingolipid catabolic process
Species: Schizosaccharomyces pombe
Database: Gene Ontology annotations
Description: The chemical reactions and pathways resulting in the breakdown of sphingolipids, any of a class of lipids containing the long-chain amine diol sphingosine or a closely related base (a sphingoid).
Identifier: GO:0030149
Synonyms: sphingolipid breakdown; sphingolipid catabolism; sphingolipid degradation
Parent terms: is a sphingolipid metabolic process; is a lipid catabolic process
Child terms with annotated genes: sphingoid catabolic process (2)
Aspect: biological process
Evidence codes: IBA biological aspect of ancestor

Genes annotated directly (1):
- css1 (inositol phosphosphingolipid phospholipase C Css1): involved in, IBA

Further genes annotated to more specific terms (1):
mpo1
